Organism: Nakaseomyces glabratus CBS 138
Source: Gene Ontology annotations
Aspect: molecular function
Evidence codes: IDA direct assay

Genes annotated directly (1):
- HAP1B: enables, IDA PMID:39440948

Further genes annotated to more specific terms (5):
- AP1
- CAGL0H03751g
- HAP1A
- SKN7 (kinase-regulated stress-responsive transcription factor SKN7)
- SWI6 (transcriptional regulator SWI6)

GO term: DNA-binding transcription activator activity
A DNA-binding transcription factor activity that activates or increases transcription of specific gene sets.
Identifier: GO:0001216
Parent terms: is a DNA-binding transcription factor activity
Child terms with annotated genes: DNA-binding transcription activator activity, RNA polymerase II-specific (5)
